Organism: Rattus norvegicus
Source: Rat Genome Database disease ontology annotations
Evidence codes: ISO sequence orthology; ISS sequence or structural similarity

Genes annotated directly (5):
- Tyr (tyrosinase): ISS from MouseDO
- Cyp1b1 (cytochrome P450, family 1, subfamily b, polypeptide 1): ISO from CTD; ISO from OMIM; ISO from ClinVar PMID:10227395; 6 more | susceptibility, ISO PMID:10227395; ISO PMID:19597567; ISO PMID:20664688; 1 more
- Foxc1 (forkhead box C1): ISS from MouseDO
- Frem2 (FRAS1 related extracellular matrix 2): ISO from ClinVar PMID:25741868
- Ltbp2 (latent transforming growth factor beta binding protein 2): ISO from ClinVar PMID:19361779

Disease: buphthalmos
A hydrophthalmos characterized by early onset glaucoma in one or both eyes with elevated intraocular pressure, increased corneal diameter, and swelling of the globe and has symptom early vision loss, photophobia, blepharospasm, tearing, increased corneal diameter, increased corneal thickness, and enlarged globe. Buphthalmos is caused by severe congenital defects of the trabecular meshwork and anterior chamber angle that block aqueous outflow and raises intraocular pressure, leading to optic nerve atrophy and early vision loss.
Identifier: DOID:11211
Synonyms: GLAUCOMA 3A; GLC3; GLC3A; primary congenital glaucoma 3, A; primary congenital glaucoma 3A; simple buphthalmos
Parent terms: is a primary congenital glaucoma; is a hydrophthalmos
